Migraine Disorders
Homo sapiens, DisGeNET, curated associations

UMLS: C0149931
Class: Disease or Syndrome

Associated genes (13):
- NOTCH3 (notch receptor 3): score 0.50; GENOMICS_ENGLAND; 1 papers
- TRPM8 (transient receptor potential cation channel subfamily M member 8): score 0.50; CTD; 1 papers
- LRP1 (LDL receptor related protein 1): score 0.48; CTD; 1 papers
- PRDM16 (PR/SET domain 16): score 0.48; CTD; 1 papers
- TGFBR2 (transforming growth factor beta receptor 2): score 0.42; CTD; 1 papers
- FHL5 (four and a half LIM domains 5): score 0.41; CTD; 1 papers
- SUGCT (succinyl-CoA:glutarate-CoA transferase): score 0.41; CTD; 1 papers
- ATP1A2 (ATPase Na+/K+ transporting subunit alpha 2): score 0.40; GENOMICS_ENGLAND; 2 papers
- CALCA (calcitonin related polypeptide alpha): score 0.40; CTD; 2 papers
- COL4A1 (collagen type IV alpha 1 chain): score 0.40; GENOMICS_ENGLAND; 1 papers
- ESR1 (estrogen receptor 1): score 0.40; CTD; 1 papers
- HTR2A (5-hydroxytryptamine receptor 2A): score 0.34; CTD; 1 papers
- GABRQ (gamma-aminobutyric acid type A receptor subunit theta): score 0.33; GENOMICS_ENGLAND; 1 papers
